Gene list: PMC4580625-pone.0138726.s006.xlsx-Immune Molecular modules-STAT4 Mod STAT4
Species: Homo sapiens
Database: Enrichr library Rummagene transcription factors
Study: PMC4580625
Set type: gene sets mined from supplementary tables of open-access papers
Resource: https://rummagene.com/

Genes (98):
- MTERF2 (mitochondrial transcription termination factor 2)
- SUN2 (Sad1 and UNC84 domain containing 2)
- ZFYVE28 (zinc finger FYVE-type containing 28)
- NAP1L5 (nucleosome assembly protein 1 like 5)
- DOK6 (docking protein 6)
- DENND2D (DENN domain containing 2D)
- TXK (TXK tyrosine kinase)
- POGLUT3 (protein O-glucosyltransferase 3)
- ABHD17A (abhydrolase domain containing 17A, depalmitoylase)
- CELSR2 (cadherin EGF LAG seven-pass G-type receptor 2)
- TSPAN32 (tetraspanin 32)
- ITPRIPL1 (ITPRIP like 1)
- NPTXR (neuronal pentraxin receptor)
- DTX3 (deltex E3 ubiquitin ligase 3)
- SLA2 (Src like adaptor 2)
- TNIK (TRAF2 and NCK interacting kinase)
- EIF5A2 (eukaryotic translation initiation factor 5A2)
- NLRC3 (NLR family CARD domain containing 3)
- PTCH1 (patched 1)
- SOX13 (SRY-box transcription factor 13)
- CTU2 (cytosolic thiouridylase subunit 2)
- DLG3 (discs large MAGUK scaffold protein 3)
- CHPF (chondroitin polymerizing factor)
- GIPR (gastric inhibitory polypeptide receptor)
- HLCS (holocarboxylase synthetase)
- TRIM17 (tripartite motif containing 17)
- CACNA2D2 (calcium voltage-gated channel auxiliary subunit alpha2delta 2)
- GRAMD2B (GRAM domain containing 2B)
- SEMA4C (semaphorin 4C)
- ADA (adenosine deaminase)
- SAMD3 (sterile alpha motif domain containing 3)
- LCN12 (lipocalin 12)
- PCNT (pericentrin)
- TMEM181 (transmembrane protein 181)
- STK39 (serine/threonine kinase 39)
- CROT (carnitine O-octanoyltransferase)
- KIF21A (kinesin family member 21A)
- STAT4 (signal transducer and activator of transcription 4)
- CRY1 (cryptochrome circadian regulator 1)
- ADGRL1 (adhesion G protein-coupled receptor L1)
- PRKCH (protein kinase C eta)
- CD7 (CD7 molecule)
- CD226 (CD226 molecule)
- NCALD (neurocalcin delta)
- ST6GALNAC6 (ST6 N-acetylgalactosaminide alpha-2,6-sialyltransferase 6)
- PTPN4 (protein tyrosine phosphatase non-receptor type 4)
- DHRS3 (dehydrogenase/reductase 3)
- ABCB1 (ATP binding cassette subfamily B member 1)
- ZNF831 (zinc finger protein 831)
- HOXB3 (homeobox B3)
- RNF125 (ring finger protein 125)
- ABCA3 (ATP binding cassette subfamily A member 3)
- ATG16L1 (autophagy related 16 like 1)
- P3H4 (prolyl 3-hydroxylase family member 4 (inactive))
- FKBP11 (FKBP prolyl isomerase 11)
- TIMM29 (translocase of inner mitochondrial membrane 29)
- SYTL2 (synaptotagmin like 2)
- DENND4C (DENN domain containing 4C)
- ZAP70 (zeta chain of T cell receptor associated protein kinase 70)
- ADAMTS10 (ADAM metallopeptidase with thrombospondin type 1 motif 10)
- SLFN12L (schlafen family member 12 like)
- SLFN12 (schlafen family member 12)
- CBLB (Cbl proto-oncogene B)
- ATP10A (ATPase phospholipid transporting 10A (putative))
- TSEN54 (tRNA splicing endonuclease subunit 54)
- PAFAH2 (platelet activating factor acetylhydrolase 2)
- SH2D2A (SH2 domain containing 2A)
- RORA (RAR related orphan receptor A)
- MYBL1 (MYB proto-oncogene like 1)
- MNDA (myeloid cell nuclear differentiation antigen)
- AK1 (adenylate kinase 1)
- CD96 (CD96 molecule)
- NFATC2 (nuclear factor of activated T cells 2)
- SIGIRR (single Ig and TIR domain containing)
- RASA3 (RAS p21 protein activator 3)
- TBC1D31 (TBC1 domain family member 31)
- PDZD4 (PDZ domain containing 4)
- GAREM2 (GRB2 associated regulator of MAPK1 subtype 2)
- JAKMIP2 (janus kinase and microtubule interacting protein 2)
- CD247 (CD247 molecule)
- TOX (thymocyte selection associated high mobility group box)
- SSBP3 (single stranded DNA binding protein 3)
- RASAL3 (RAS protein activator like 3)
- ATP1A3 (ATPase Na+/K+ transporting subunit alpha 3)
- KLHDC4 (kelch domain containing 4)
- SBK1 (SH3 domain binding kinase 1)
- ZFPM1 (zinc finger protein, FOG family member 1)
- OTUD7B (OTU deubiquitinase 7B)
- GFI1 (growth factor independent 1 transcriptional repressor)
- GZMM (granzyme M)
- PYHIN1 (pyrin and HIN domain family member 1)
- LLGL2 (LLGL scribble cell polarity complex component 2)
- ARL4C (ARF like GTPase 4C)
- PPP2R2B (protein phosphatase 2 regulatory subunit Bbeta)
- RUNX3 (RUNX family transcription factor 3)
- BIVM (basic, immunoglobulin-like variable motif containing)
- EBF4 (EBF transcription factor 4)
- TTC22 (tetratricopeptide repeat domain 22)
